# DAMGO

Organism: Homo sapiens
Source: Probes & Drugs

Targets (5):
- CCKBR (cholecystokinin B receptor): cellular pActivity 8.26
- OPRK1 (opioid receptor kappa 1): biochemical pActivity 7.85
- OPRD1 (opioid receptor delta 1): biochemical pActivity 7.85
- OPRM1 (opioid receptor mu 1): biochemical pActivity 7.85
- OPRL1 (opioid related nociceptin receptor 1): biochemical pActivity 7.57
